Gene set: interleukin-23 receptor complex
Species: Homo sapiens
Database: Enrichr library Jensen COMPARTMENTS
Set type: proteins located in a subcellular compartment
Resource: http://compartments.jensenlab.org/

Genes (44):
- CD163 (CD163 molecule)
- IL17A (interleukin 17A)
- STAT4 (signal transducer and activator of transcription 4)
- IL9 (interleukin 9)
- IL10 (interleukin 10)
- STAT6 (signal transducer and activator of transcription 6)
- IL12RB2 (interleukin 12 receptor subunit beta 2)
- CD4 (CD4 molecule)
- RORC (RAR related orphan receptor C)
- NOD2 (nucleotide binding oligomerization domain containing 2)
- MOG (myelin oligodendrocyte glycoprotein)
- IL21 (interleukin 21)
- IL23A (interleukin 23 subunit alpha)
- HCK (HCK proto-oncogene, Src family tyrosine kinase)
- ELOVL6 (ELOVL fatty acid elongase 6)
- USP8 (ubiquitin specific peptidase 8)
- CD8A (CD8 subunit alpha)
- IL23R (interleukin 23 receptor)
- RAG2 (recombination activating 2)
- LCN2 (lipocalin 2)
- LINC-ROR (long independently transcribed non-coding RNA, regulator of reprogramming)
- IL12RB1 (interleukin 12 receptor subunit beta 1)
- KLRB1 (killer cell lectin like receptor B1)
- HLA-C (major histocompatibility complex, class I, C)
- STAT3 (signal transducer and activator of transcription 3)
- IL27 (interleukin 27)
- CXCL1 (C-X-C motif chemokine ligand 1)
- CCL20 (C-C motif chemokine ligand 20)
- ATP2C1 (ATPase secretory pathway Ca2+ transporting 1)
- IL17RA (interleukin 17 receptor A)
- REG3A (regenerating family member 3 alpha)
- RORA (RAR related orphan receptor A)
- MRAP (melanocortin 2 receptor accessory protein)
- IFNG (interferon gamma)
- DEFB4A (defensin beta 4A)
- DMBT1 (deleted in malignant brain tumors 1)
- TYK2 (tyrosine kinase 2)
- TBX21 (T-box transcription factor 21)
- LGALS1 (galectin 1)
- HCP5 (HLA complex P5)
- LHFPL6 (LHFPL tetraspan subfamily member 6)
- DEFB4B (defensin beta 4B)
- COG6 (component of oligomeric golgi complex 6)
- SPPL2A (signal peptide peptidase like 2A)
